# aorta morphogenesis

Organism: Mus musculus
Source: miEAA, miRPathDB GO Biological process mature

microRNAs (1):
- mmu-miR-211-5p
